Disease: protein-energy malnutrition
Species: Mus musculus
Database: Alliance of Genome Resources disease annotations
Description: A nutritional deficiency disease that is characterized by inadequate dietary protein and calories, which can have profound systemic effects including decreased metabolism, altered tissue distribution, compromised immunity, and impaired growth, and has material basis in dietary deprivation.
Identifier: DOID:11801
Synonyms: protein calorie malnutrition; protein-energy malnutritions
Parent terms: is a nutritional deficiency disease; is a Protein Deficiency
Evidence codes: IEA electronic annotation

Associated genes (5):
- Alb (albumin): marker via orthology, IEA based on Alb (Rno)
- Btg1 (BTG anti-proliferation factor 1): marker via orthology, IEA based on Btg1 (Rno)
- Cox4i1 (cytochrome c oxidase subunit 4I1): marker via orthology, IEA based on Cox4i1 (Rno)
- Cyp19a1 (cytochrome P450, family 19, subfamily a, polypeptide 1): marker via orthology, IEA based on Cyp19a1 (Rno)
- Lipc (lipase C, hepatic type): implicated via orthology, IEA based on Lipc (Rno)
